# myosin phosphatase activity

Organism: Gallus gallus
Source: Gene Ontology annotations
Aspect: molecular function
Evidence codes: IDA direct assay

Catalysis of the reaction: phosphomyosin + H2O = myosin + phosphate.

Genes annotated directly (1):
- PPP1CB (protein phosphatase 1 catalytic subunit beta): enables, IDA PMID:1336455

Identifier: GO:0017018
Synonyms: myosin phosphatase, intrinsic catalyst activity
Parent terms: is a protein serine/threonine phosphatase activity
